StemCell_Nilsson07_3742genes
Homo sapiens, GeneSigDB

Table S1. Genes sorted as up-regulated and down-regulated in normal CD34+CD38?Thy-1+ stem cells  compared to normal CD34+CD38+Thy-1? progenitors

Tissue: Stem Cell
Study organism: Human
Platform: Custom cDNA Array
Source paper: PMID 17616640, TableS11

Genes (3639):
WDR77, PFKM, GPSM1, KCMF1, FAM209A, AC007182.1, EXTL2, SOCS4, RBBP6, TTC39B, ATG5, ZFP36L1, SIRT1, WNT1, KLHL42, SCAMP5, RPL7, CNST, IQCH, NUDT1, POLR2F, NIPSNAP2, PIBF1, ZCCHC9, EMP1,
HIF1A, RPL23, ZNF93, DHX8, NR1D2, ZFP64, MCM8, RUNX3, ICE1, ERAP2, WDR12, POLDIP2, TMEM258, ORMDL1, CITED2, SKA2, COBL, CCNL1, TCEAL9, GLE1, ZNF34, ERCC8, UBE2F, HAUS4, BACE1,
HAX1, PILRB, GPR108, ASAH1, RUNX2, CMBL, PREX2, OIP5, FGFR1OP2, DYRK1B, RAD23B, ARF5, GNPTG, CFAP45, GLS, SH3GL1, RNF39, FAM241B, YIPF4, ZSCAN5A, GUK1, SMIM19, KLF2, FAM110B, ITGB6,
TEPSIN, GRHPR, SPCS1, RNF11, HOOK1, SQSTM1, MEST, TMEM132B, RNPC3, CMTM6, TMEM185A, SRP72, ABLIM1, FAM50B, AK4, NAMPT, PDCD6, PRDX1, METAP1, NCBP2, ZDHHC14, FBXL19, RNASEH2B, A4GALT, ARF4,
CALM2, RBBP7, P3H4, HSPA5, RBL1, ABHD6, MSMO1, UROC1, SLC25A23, RAB33B, IFI44L, KLF6, OSER1, TMEM163, RPL36AL, CERS2, TSPAN13, PCMTD1, RPL19, TMEM87A, COPS4, BZW2, SSRP1, TIMP3, TRHDE,
TCERG1, ITGB7, UBE2T, CFD, RPL26, EFHC1, BCAT2, MPLKIP, ADA, MRPS5, ZNF83, BCL11A, S100B, RPUSD3, LENG1, TM9SF2, DNAJC14, PLRG1, MAST4, CALCOCO2, TPRG1L, COMT, A1BG, TCEAL3, PPP2R5E,
NUSAP1, HNRNPK, WDR3, SF3A3, RREB1, NUDT8, ECH1, GALNT15, CTR9, SAP30L, TNR, CPOX, GRK6, KLF8, MMD, GPR160, ARLN, CTSS, RECQL5, NDUFS3, ADK, NECAB2, MIMS1, TTC39C, ALG9,
SLC4A1AP, NAE1, TNRC18, SEC24C, VAMP8, ZNF787, YAE1, CREB5, NSUN5, PARVB, CEBPA, NKAIN1, CARMIL1, MSI2, FAM117B, ALG8, CACNA2D3, TSPAN14, NFE2L3, YBX3, COMTD1, COX7A2L, CENPE, ST6GALNAC2, TGDS,
FAM13B, CREBRF, ELOVL5, THUMPD1, COX5B, DUSP2, HNRNPA0, ZNF585A, CSTF2T, PRKRA, TOPBP1, UBE2V2, CPEB3, KBTBD8, POLR2E, CYFIP2, PYCARD, LSM14A, DHRS7, DYRK1A, TCHP, WNT3A, CLASRP, VN1R1, GEMIN6,
NRIP1, CDK17, TMC4, BMP6, GSTM1, HSCB, SQOR, RASAL3, MRPL3, TGOLN2, PRKACB, LGALS1, PARP9, TRMT5, LAMP1, TMSB10, AQP11, GOLM2, SENP5, SNRPE, CSF3R, WBP1, BAZ2B, MLLT10, PPM1J,
LPAR1, MIOS, NR4A2, PTH2, C5orf24, FAM217B, PCNX4, RMDN1, NLGN3, BPHL, DENND4A, EFNA4, OAF, MNS1, TIMM8A, GAR1, PCDH9, CTPS1, MYL12B, PRR11, FAHD1, SYT3, GCNA, VTA1, C21orf91,
FOXC2, SLC25A33, PFKL, TXNRD1, NOS1AP, AKNAD1, CGGBP1, AD000671.1, STRA13, DR1, SCML2, OSTM1, TOB2, IFI6, ITGB1BP1, NOP53, ABCA5, C19orf25, SRC, HEATR6, CFL1, PDE4A, FOXP4, TAF1D, LANCL1,
ZYG11B, COXFA4, CEP170, WDR59, RHOT1, RPS23, DAB1, MTF1, H3-3B, STXBP5, MYOM2, VAMP1, EMILIN2, LDB1, HEXIM2, FOLR1, DSCC1, GABARAPL2, ZNF529, SYAP1, MTFR1, LDLR, ALPK1, SREBF1, PNPLA8,
CIB1, ADAM10, CDCP1, FKBP10, PLEC, GATD3, RNFT1, SMIM12, MAP3K7, ANTKMT, KLHDC2, CD24P4, AACS, ZNF382, CHST2, STMN1, DYRK2, JMJD1C, LAP3, TIMM10, NEMF, RPP25, GRIK2, ACOT2, NEIL2,
PSMD1, PCBP4, JAM3, LIPE, ABCC3, MAGED2, GALNT5, ALG14, HEBP2, EIF4A2, AC012621.2, SON, RANBP9, JUP, SAR1B, MYH10, CUL7, AUH, SLC30A3, EPRS1, SDF4, NUP214, RCC1L, BIN1, ADGRL1,
GDE1, NDRG1, SEC23B, CYTL1, ATAD1, ATP5F1D, RECQL, ZNF410, TJP2, SAMD13, RNF20, ALKBH7, LRCH4, CCR9, ZDHHC16, FAM241A, HIBCH, DYNC1I1, OR8D1, RIT1, MRPS24, RHBDF1, MYADM, PGAM1, PNPLA7,
OXT, TFAM, DMRTC2, RPN2, DCP2, SNRPF, C9orf78, PAXIP1, TMEM267, BORCS6, BPNT2, CDCA4, NCOA4, CLPX, C8orf44, HDAC4, TUSC2, SEC61G, MAGEB18, PPIL3, MRPS27, MTARC1, HCLS1, AURKA, TOMM20,
ACTR8, PBLD, SYNJ1, PXMP2, DIS3L, DYNLRB1, HLA-DRA, TEP1, NOL3, SESN2, PSMB3, KRT19, COG8, C6orf47, BFAR, SAR1A, TMBIM1, RNF126, HECA, FYCO1, C12orf75, ESYT1, CTDSPL2, DSG2, RHOG,
CEBPB, SNRNP25, SRRM1, LPIN1, DPH5, ANKRD50, PPP1R16A, HILPDA, KIF15, SAP18, GPN3, ZNF8, GNPDA1, TM9SF3, WDR82, MSH2, ARPC5L, PARVA, SRSF3, NPIPA1, MPHOSPH6, KRCC1, MIGA2, MZF1, TSC22D1,
PSMD12, AC008073.5, CDKN2C, NCF2, LEO1, NDUFA12, ESF1, TEX55, ATP5F1C, MPP3, AHCTF1, FLCN, PCTP, JARID2, GP1BB, FAT1, MRC2, PTGS2, CCDC112, MTA1, IQGAP1, PSMG1, SLC25A4, AHCY, TAPT1,
ATP6V0D1, SLC7A6, CNIH3, TIAL1, MAP1LC3C, HDAC2, DDOST, BRSK2, DBT, MYL11, B4GALT5, RCOR1, GET1, GTPBP4, CDC34, ADAR, ATP5PO, GARNL3, RPS27A, RBFOX1, NOPCHAP1, TMEM171, SLX1B, DEPDC1B, COL4A1,
SEM1, NDUFAF6, PREX1, TPM2, CRLF1, PSMA2, APOL3, AUNIP, RPL14, DRG1, PHF3, AL109749.1, RAE1, NUCKS1, STARD9, PFDN6, BUB3, BMP5, ARHGEF6, NSMCE2, CLEC2B, LMAN2L, LRBA, PTPN2, PHIP,
NPAS3, LACTB2, ING2, PAX9, BEAN1, ETS2, BLVRA, C17orf58, DNAJC9, HSDL2, AC103559.1, GKAP1, ATG16L2, TRAF2, RCHY1, FUT4, NAPB, BBS12, ANKRD54, PRDM11, THUMPD3, CLDND2, ICMT, NARF, MFSD2A,
DAAM1, TSHB, UQCRQ, RAB10, MYH3, KRT10, SOCS3, NANOG, RRM2, TSSK6, MARCKS, RBX1, IGFBP7, NFKBIZ, PTDSS1, BICD1, GTF2H2, QKI, POR, PPP1R2, OXCT1, FAM89A, FEZF2, ARPC1A, CRYBG2,
GRM4, RPL37, PAQR8, ARHGAP1, ZEB2, TGFBI, GGPS1, CPM, KGD4, NFE2L2, MPL, CNDP2, SLC25A5, EAPP, CAMLG, MACO1, BRCC3, PDCL, UGT2B7, USP22, DPP8, KATNAL2, KIAA2013, MRGBP, RPS6,
MMADHC, MTHFD1, PSMC6, SALL2, SOBP, CBX8, A4GNT, USP25, PDCD10, IFT25, BLM, FBXW11, TTC9, PSMA5, USP34, PSMG2, ZNF79, NUCLEOLIN, RYK, HIRA, TMEM64, TNNI2, LRFN3, RPN1, P4HB,
PPA1, NTF3, ARHGEF3, CLDN12, ZNF607, CD3G, CDC23, LMNB1, SLC25A6, LONRF1, MED17, CTDSPL, ATG14, GADD45GIP1, REV3L, PIGN, PWP1, GLT8D1, RRM2B, SVOP, TIMM13, PRPF6, COL5A3, CA14, NDUFA8,
HYAL1, EXOSC1, FHIP2A, IL11RA, PTHLH, TERF2, TNFRSF1A, SPACA9, EDNRA, PACSIN1, THAP4, SAP30, IMMT, ATP5ME, CDC16, DNAJC8, DDX3Y, RPGR, MMUT, COL1A2, GRB2, C14orf132, ACAA2, TMEM209, LHFPL2,
SLC35B4, NSA2, CDK5RAP3, ANAPC16, NOC4L, FOXK1, MAML3, ZNFX1, FAM135A, MMAA, ZC3H10, TBC1D22A, NUP93, TFPI, TMED9, LDAF1, PLAGL2, SLC9A6, AC004410.1, TRMT112, POLR3H, FDFT1, KIFC2, CCDC34, SUPT3H,
PMPCB, SURF4, USP12, FARSA, CENPC, CBS, TIMELESS, RNF139, CIRBP, ATP8B1, STC2, SHQ1, CDY1, AP3B1, EPHB6, PPP1CA, VIPR2, TRUB2, PRDX4, DDB2, FAM153A, ZNF473, CD44, ASF1B, CSGALNACT1,
MGMT, DNAH3, NF1, CNRIP1, STRADB, PICK1, TTYH2, VBP1, NDC1, COG1, MAN1B1, SUB1, SLC2A1, GFPT1, ATP5MG, AMFR, TMX1, VMA12, LRRC27, TMEM229B, NGFR, LMNA, DPH2, SLC7A6OS, TLE5,
SETD1A, RFT1, UFSP2, REXO4, MAOA, SERBP1, LUC7L2, CHCHD2, RUFY1, RHAG, PTPRU, GABBR1, XBP1, PLEKHA2, ECSIT, COG2, TGFB1, MRPL32, HTRA3, CDC42EP5, PITPNM1, GDAP1L1, RPA2, QSOX2, EIF3I,
CDC42SE1, CDCA7, UMODL1, FBXO42, HCCS, RHOD, KNTC1, PEX19, WBP4, NOTCH2, LIMS2, UGDH, USP33, SRGAP3, PHF2, MFN2, TP53BP1, RMND5A, CD5L, TTC27, FADS2, RAB3IL1, DCTN4, CACNG7, GMFG,
CMSS1, ZBTB4, PPP6R2, UBLCP1, ELOC, TTC8, PTMS, GNPDA2, EVA1C, TRADD, FBXO34, SIRAL1, ADRA1A, ZNF12, MRPS2, CD99, ACAD9, EVC, PLOD2, ARMCX3, MYBL2, C20orf141, PPFIBP1, TXNL4A, CACYBP,
MPHOSPH10, TRAFD1, KCNK17, CEP70, AP1AR, RBM15, ATP2A3, OR8B8, SART1, IFT52, DNM3, UBAC1, SARAF, RPS6KA2, IFT38, CELF3, CDH2, CPNE3, TMEM268, RBM14, C8orf33, SOCS2, TPBG, CNP, CHMP4C,
TRIM33, PDK3, CERS4, KLKB1, LRPPRC, ZNF684, FBXL5, NFYC, PAQR6, STUB1, EXO5, OSBPL6, ABCD3, TAF12, GATA3, TESK2, ANXA11, IMP3, GABARAPL1, WNT3, AMOTL2, MED8, DAZAP2, PPEF2, CENPA,
GTF3C2, GGH, LRRC42, ZNF627, HMG20A, PSMC3IP, MED1, DNAJA3, PEBP1, EFNA1, SNRNP70, CYB561A3, TIMCC, ADCY7, RPS18, RIF1, VWCE, FLNB, WASL, GSN, MMGT1, OBP2B, AMER2, HMCN1, PTBP1,
PMPCA, ZFYVE21, UBALD1, ZBTB2, NUP85, ERMARD, PGBD1, ACLY, WDR18, STK17B, UHRF1, VTI1B, LRRC59, CKLF, CD69, ATP6V1G1, FNBP1, TSPAN6, SPHK1, HLA-DPB1, CETN3, SIAH1, NUS1, CTHRC1, NIPSNAP3B,
DYNLRB2, ASF1A, MOB1B, KIFC1, KIF21B, DNMT3B, RXRA, AMH, CIAO2A, KTI12, GNAI1, SMS, H1-10, CEP112, SLC6A14, ALYREF, PSMD4, B4GALT1, NSMF, GLUD1, CTSB, RNF111, GNA11, DOCK11, CDT1,
PTGER2, CETP, CHAF1B, LRFN4, CHST7, CPEB4, TACC1, CWC27, BLCAP, RAB1A, HBD, SSBP1, H2BC21, TBC1D19, SLC52A3, CDC20, ATP5PD, B2M, ARV1, DPYSL3, PDIA3, EEIG1, CUTC, FADS1, R3HDM1,
PDZD8, RPS6KA1, GLB1, ICAM3, PHGDH, ANKMY2, TNS1, RTN4IP1, PAG1, EFL1, HDHD5, RPS24, NTAQ1, ELOB, ZKSCAN4, RNF115, RINT1, IARS1, CUTA, FIBCD1, SCD, SRP14, PDS5A, ARL4A, SLC44A1,
TMOD4, KCNJ14, AMPH, INTS15, BZW1, MAGEH1, RPS27L, RELB, RBM39, PDIA4, SPRED2, NAGA, TAF10, GLOD4, TLE1, DDX5, DHX40, LRRC39, ESD, ADM2, THAP11, UBL5, MRPL18, GP2, ZPR1,
PRMT5, HNRNPLL, NOP9, USF2, MRPS35, IRF7, PABPC3, DYNLT1, CCDC39, TMEM237, ERCC1, CA5B, ZFP3, MFSD12, TBCE, FRA10AC1, TMEM14C, MTARC2, PDGFRL, ZDHHC21, TIMM21, PUSL1, MAPKAPK3, PER3, RAB9A,
ABCD4, GPR143, TIPE1, AKAP8L, SLBP, BEX1, EIF2S2, PAQR4, CHDH, GLRX, ARL6IP1, MSRB1, POLE4, EEF1E1, FAM3A, TMEM50B, GADD45B, RXYLT1, FXR1, NDUFA2, CECR3, UQCC5, VAT1L, YEATS4, LCMT1,
SLC6A15, ARL6IP6, SPIN1, NACC2, TFB1M, STX7, ATP13A2, CDR2L, VAPA, CASD1, IFT122, GTF3C6, PCNP, CPPED1, UQCRFS1, HAUS6, C6orf62, ELP3, TOX, MMS19, SLC30A2, CD164, C11orf68, LRP8, RNF19A,
MCM4, C2CD2, NPY, OGG1, TRIQK, CDHR5, SLC30A7, HLA-C, SPRY1, ELOVL4, RBM22, TXNDC9, ABTB3, RC3H2, CDKN1A, ZFYVE1, ADSL, HADHB, GET4, UBE2J1, SNF8, RPS7, METTL17, RRAGC, PTGFR,
FAM156A, MANSC1, ABT1, PLA2G6, ZSCAN29, NIT2, SFT2D1, MTHFR, RSPH3, ZIM2, ABCG5, VRK1, MRNIP, ZNF595, MAST1, NDUFA1, VAMP7, ACD, MORF4L2, PCDH1, ZCRB1, CELSR2, TRIM16, PARD6A, TMX2,
CYP2E1, DUS3L, SPHAR, PSMB4, SLC18A1, USP32, TWNK, TNFRSF18, PKN2, HMGN5, H2AZ2, LEFTY1, LRP3, METTL13, MRM1, ADGRG1, HNRNPDL, TNFRSF14, NDUFB10, BLVRB, ACOX2, ACTA2, RAB4A, CDIP1, FKBP4,
SEPTIN7, KRTAP4-11, SAMSN1, HIPK1, ART5, SSBP4, CD47, GEN1, PPM1F, MTERF3, MSX1, ZNF408, INIP, SOX17, DTX4, KIF20B, MAP1LC3A, BRD9, ZNF462, SLPI, SMARCA5, RPL34, ALDH6A1, ECHS1, ACADSB,
TESK1, HES1, ATP23, GGNBP2, BAG3, ZBTB20, TMEM183A, STARD7, RBBP8, NUP35, MYL12A, CTNNA1, NMRAL1, CCT5, TIMP2, QTRT2, NSUN4, TOMM34, FAM8A1, BIRC5, PRNP, RAB1B, RDH13, PAXX, CES2,
CELF1, SPSB3, TULP1, DNAJB11, PRDX3, SLC25A3, DPM3, WNT2, IPCEF1, CD34, RBPMS, FBN1, GFOD1, RP4-604K5.1, ANKRD9, CCNG1, NFXL1, NOTCH2NLA, STT3B, ACSBG2, RPAP3, LBX1, MYLIP, FKBP3, ARPC5,
KPNA2, PIMREG, OSBPL1A, RNF208, MAP4K2, NINJ1, SP100, SEPTIN6, LACTB, PHRF1, NRBP2, YPEL5, DNAAF4, EP300, TNFAIP3, SEPTIN2, NBAS, LHX6, PDHA1, ARID5B, XKR8, TP53RK, MRPL41, LAS1L, GTF2E2,
CXADR, UXT, NAPRT, QSOX1, FAM120C, STRAP, AC013461.1, TXNDC5, CDC123, MRI1, AP5M1, ANGEL2, MAS1, MRPL51, PSMD8, VPS45, PLS3, ZNF302, DENND2D, SFTPA2, DPY19L1, RABEP2, TM2D3, ADD3, CDKN1B,
BTBD3, HIGD2A, COCH, MYH11, IRF5, MRPL20, PNPLA2, GFI1, SFTPB, GM2A, SP8, KANSL3, HIPK4, MFSD11, OCIAD2, FKBP5, CCR10, ZFAND1, HIKESHI, KCNK15, PMAIP1, FRMD4B, ADAM28, LY75, SIPA1L3,
SLC25A26, RBM26, RBM45, CENPK, NDUFS4, METTL15, STX3, KIF20A, YRDC, GGACT, PIGL, SNAP23, MED10, PTTG1IP, OXSR1, MTDH, WEE1, ABL1, ANXA3, NUP37, CASP7, POLR2L, CPVL, TRIM24, CNIH1,
PBX4, ATP1B3, JDP2, GLB1L2, MIS18A, TPRKB, ZNF616, MCUB, JMJD6, XPC, EGR3, HSP90B1, PROS1, TTBK1, ZNF668, DAP3, PCSK6, SLC27A2, GCH1, BTG3, ZNF773, PTP4A1, VCPKMT, ARMC5, C17orf75,
MCM7, ISOC1, MLEC, RPL39, NDUFAB1, ING1, ST3GAL3, CORO1C, ITFG1, CSTB, RYBP, HLA-DPA1, ZFYVE28, SLC39A8, VIM, NFIL3, COPB2, RPS14, FRS3, PGRMC1, ATF7IP2, GPANK1, MICA, SH3BGRL3, DNAJC13,
FRG1, RPL37A, CHRNB1, PPP1R26, ZNF671, PSMA6, DPY30, EIF2D, ERGIC3, TCEA1, ACTRT1, TMEM165, ZFAND5, FIBP, HOPX, MTMR9, PSMD13, COL5A2, THRA, ZBTB45, TRRAP, YTHDC1, FCHSD2, SHPK, SMC6,
TMEM106B, IGFALS, NSDHL, PRRC1, SERPINA5, COX6A1, TRIM27, TCEAL4, VMP1, ATAD5, GMPR2, LBR, FNDC1, IPO4, NRBF2, RNF7, CENPU, H2AX, UQCC2, BIRC2, DGKH, MAGEA12, CLPTM1, SNX11, USP7,
C1orf54, TRA2B, VPS13B, SFXN3, NEDD4, GAK, HADH, HCN2, SGSM2, CREB1, UTP25, UPF2, IMMP1L, MRPL27, OAZ1, LRRC1, ATF3, AIMP1, ADI1, HARS2, ADAMTS1, EIF1AY, EMC9, PHKG2, APBB3,
NT5C, MARK3, DPEP3, UQCR10, SAV1, ZNF573, RPS6KA5, EIF6, MRPL44, U2AF1L4, LMF1, ZNF362, DDX23, PCMT1, PBX2, MDH1, CKS2, WHR1, CDC50B, LYPLA1, BCS1L, RASGRP2, PARL, NOL7, PUF60,
NHSL1, ZC3H11A, MRPL37, SEC24D, SEPHS1, ADIPOR2, BRD2, TANGO2, TRNAU1AP, HEMGN, MYC, PFDN1, BSG, JHY, CUL5, PON3, CDCA8, NDUFB11, DAP, NUP205, SLC20A1, SNX17, EZH1, TIGD5, ANP32E,
ZNRF2, CENPF, PNRC2, ZMAT2, TRIB3, PUM1, MAPRE1, MEMO1, TDP1, MMP23B, PARP2, ZDHHC2, ACTG1, BRI3BP, DAZAP1, ZBTB34, OSTF1, COL5A1, MEA1, NDUFB2, YIPF5, NME7, SMARCD3, EED, SLC25A17,
UBAP2, GABRR2, SEC61B, RELL1, TMED5, PRELID3B, FBXO7, GRIA3, TLR9, POP4, PYM1, MLLT1, ZNF565, DENR, LRRC34, CTSD, TPX2, P2RY1, TP53TG3, CKB, C7orf25, THEM6, ITPR2, PDLIM2, SERAC1,
TYMS, IKZF5, SYNJ2, CIAPIN1, RRP15, LRRC49, MRPL42, MCFD2, RPS5, G6PD, CTNNAL1, RBM47, KLHL3, SPECC1, KLHL36, PPP4R1, NBL1, MAFK, SLC35G6, DUT, ARSF, TTL, KCNJ10, HNRNPF, HACD3,
UBE2C, PURA, PI4KA, IGF2BP3, FAM24B, TOR4A, SCCPDH, MTHFD2, LSM1, EIF5, CSTPP1, CAPZA1, SMU1, CASP3, MIEN1, RPL32, ISCU, VPS29, PGLYRP2, DTL, DDX55, MRPS6, GOLGA7, SPCS3, RAN,
NR4A1, ZDHHC12, CHCHD4, MCM3AP, ID3, PSMB7, CCDC171, CA8, EPDR1, GEMIN4, BNIP3L, FANCI, MED25, CCNF, PIP5K1C, OAT, DNAJA4, COL15A1, CARD8, CCR2, MEG3, PLEKHO2, RMI1, DECR1, SLC39A14,
AKIP1, RPL24, AMOTL1, ROBO3, SLC27A3, DUSP3, SSPN, NEMP1, LILRA2, RGS19, NAA35, PRPF18, INSIG2, TMEM86A, ZSWIM6, BBS4, ZC3H18, BLTP1, SCO2, GNB4, PHKB, COPS5, PTPRR, GPRASP2, PA2G4,
TXNDC17, GORAB, NHSL3, EDEM1, PCF11, NT5C3A, SDR39U1, AP3M2, DNASE1L2, ZBED3, DEK, ISCA2, ABRAXAS1, PSMA3, CDK7, TKT, CDC45, VAT1, MYADML, ANXA7, CAPZA2, NDUFB1, ETF1, HSFY1, CDIN1,
NKIRAS2, SCRIB, LBH, SFT2D2, CIAO1, KDM7A, PRB4, SGO2, KIAA1671, ARMCX1, WARS1, HS6ST1, AKR1A1, KLF11, AC023024.1, ACP1, MAP1LC3B, PNKP, MAD2L2, TMCC1, PALM2AKAP2, ELK1, NOP10, ALCAM, OGA,
PDXP, SEC24B, MFSD1, CCT8, RHBDD3, MGAT2, ZNF521, HVCN1, RUVBL2, GTF3C5, USPL1, EPM2A, KIAA1586, EXOC3-AS1, ITGA4, MRPL14, UCN, CDS2, EIF3C, KICS2, PGM5, SERPINH1, AGTPBP1, CLNS1A, LTA4H,
SFXN2, DPEP2, WDR44, FAM120A, PIK3AP1, SERF2, ZNF235, MIEF1, SPATA2, UVSSA, DKC1, FOXA3, UBQLN3, MYO5C, USP9Y, EI24, RPA3, NUP107, UBXN10, SIVA1, AKR1C1, SH2D2A, R3HDM2, RPL18, TOM1L1,
TEFM, YWHAH, G3BP2, FOXD1, TCP1, PRAF2, ARHGAP9, AP5S1, LXN, GARRE1, KB-1995A5.13, SF3B1, SARDH, RFLNB, AGTRAP, FYRD1, COX10, APOC4, BTAF1, WSB1, ZNF35, FKBP2, EMC7, SNU13, CD46,
ELMO3, SMAD2, SAMD9, BMERB1, DGCR6L, CDYL, TBC1D31, COX6B1, BAG2, GNPTAB, CD48, CELF5, UBIAD1, POMGNT2, PGGHG, QPCTL, ZNF207, DNAJC19, CEP192, PPID, ATG2A, MTHFD1L, PEA15, MNAT1, HAS2,
TBP, CD226, ICA1, NT5DC1, HDLBP, FAF1, CD109, FHIP2B, CES1, CSNK1G2, PIGQ, BIRC3, GYPC, S100A6, BTBD6, H2BC14, CHSY1, CASP9, CYBB, TMEM243, IGFBP2, NOP58, TOPORS, LARP1B, TNFAIP1,
UBE3A, MEF2B, MRPL10, NBPF14, ZNF23, PLPBP, PTTG2, CRNKL1, LPXN, PFDN5, PLAA, HNRNPR, ATP5MF, SLC24A5, CAMSAP1, MYCT1, PRADC1, PRDX2, RASA1, DYNC2I2, DAPK3, SCRN1, CHAMP1, TRPT1, DACT1,
SF3B3, DNA2, CYB5A, LEF1, HACL2, CCNA2, FAM199X, GTF2B, THBS2, IDS, TAF7, SUCLA2, RBMX2, KIF16B, RPL29, NAP1L1, SNX10, RGS1, GHR, DUSP6, SYNGR1, PROSER2, NR1D1, DUSP1, RICTOR,
SNAI1, RPL27, AK3, RUFY2, AZIN1, UBL3, DYNLT2B, HNRNPU, MRPL9, CHD6, IER3IP1, ITM2C, MRPL1, NFKBIA, RBMS2, OSBPL10, UBE2B, DUSP18, EIF2B2, PLSCR4, PRKAR2B, MOV10, CTSZ, HSPA4L, ACYP2,
AKAP1, RAD51D, TPGS2, PCGF5, CRIPT, TXN, POLD2, NCOA7, MYCBP, SPTBN1, MTPN, DCXR, PHF1, ZEB1, MXD3, FAM90A1, CFDP1, PLXDC2, ATP5MC3, ALDOC, SLC5A2, TUT7, EPS15, HSP90AA1, PCNX2,
SRGN, GPR87, FGF8, FHL2, VAMP3, PIDD1, ANKRD28, COPS2, PCSK4, PHACTR1, FDX2, NDUFB8, GPN2, CDKN3, SLC35B2, GTF3A, ZSCAN21, BACE2, TMOD1, AGAP3, TMEM186, CYTIP, EMC6, TXNL1, HMOX2,
MTERF2, MYOG, ZNF800, MBOAT7, SEMA4G, MRPL48, SNX2, PTPN12, RGS2, DHX37, COP1, RAB24, NGF, SART3, FAM149B1, SERINC3, CHAF1A, MTCH2, RFXANK, TRIB2, PCDHB12, IDH1, VIRMA, COX7C, ALPK2,
BBC3, LYRM7, CYRIB, FNDC3B, UBE2Q1, NOMO1, C1orf52, KLF5, KIF23, DNMT3A, ASB16-AS1, NME4, AKR7A2, RPS28, MAP1S, GABARAP, NDUFS6, TEX29, DPPA4, PIP5K1A, BARX1, GNB1, DIPK2A, TRIM17, MAST3,
PDCD7, SDR42E1, SLC35H1, SH3GLB1, PLS1, RASGRP1, TDRD7, KIDINS220, FAM131A, GYS1, ZC3H7B, SERPINB6, TMEM167A, GNG13, LDHAL6A, SFT2D3, VAMP4, ATP6V1D, NOL10, HAT1, UQCC1, CLK2, RSRP1, AP3S1, ALG3,
TNFAIP2, CTSV, SRD5A1, TIMM29, GALNT2, NDUFB5, TIMP1, TMEM123, VAMP5, DLL1, NEK6, TOP2B, RABL3, ABHD10, BCAM, FOS, OSBPL11, LIG1, PIGO, HSPE1, IMPA1, CEP135, PIN1, SLC25A46, GRAMD1A,
GOLT1B, CCDC47, PPP2R5B, SLC61A1, COA4, SLC29A3, MARVELD2, HLF, UBTD2, LDHC, ARPC2, PDZD4, MRPL33, TMEM98, HNMT, PITX3, SLC35E3, TMX3, TCEAL8, DRC8, ETFB, STARD3NL, GALNT10, CDC6, MCRIP1,
ACADM, WASHC5, LINC02870, SEC11C, SLC29A4, PNMA2, CAMK1, TAB1, ACSM3, MEIS1, SLC37A4, IFT56, TEX2, RPS29, ZNF770, TBC1D3F, RER1, ZNF559, CARM1, TIPRL, RHEB, DDX1, NCAPG2, MEF2A, RB1,
CREM, MPHOSPH9, PIK3C2B, DRC11, S100A11, SEC23IP, CHTF8, SRSF2, TMEM203, RBSN, PHOX2A, GSDMB, HPRT1, SREBF2, ZFAND2B, CDC26, FDX1, RP5-862P8.2, PIK3C2A, INTS10, PARP1, MRPS14, N4BP2L2, SOX15, RAB31,
TSFM, SFMBT2, ZNF593, RAB6C, ITGB2, NIPA2, SRSF11, ABHD3, CAB39, ACYP1, CSE1L, FOXJ2, PRPF31, PKIA, TMEM259, CDH17, DDX21, RANBP1, MBOAT2, SCAMP4, ZNF443, RASSF8, NONO, TWF1, STAT1,
TMEM86B, HCFC1, GALNT7, SLC33A2, ELOF1, HNRNPC, ADSS1, DNPH1, LMF2, CCDC174, BST1, CALN1, RNF135, DBF4, CACNA1A, PDIK1L, MBD4, FGFR2, CDC50A, MBIP, PEX2, H2AJ, MRPL46, GOLGA2, UBE2N,
DLD, REC8, GSS, USP3, THBD, GEMIN7, SIL1, ERF, ELAVL3, ERCC6L, NUP42, NMB, METTL2B, MLLT3, ELMOD2, VDAC2, MRPS26, PLPP1, ZNF837, PCDHB5, CCDC186, ELF4, FHL1, PPIH, BMI1,
TTC7A, MAN2A2, BOP1, ZNF175, DDX11, SCAMP1, KMT5B, CEP41, DCAF5, TM2D2, PLCXD1, RAB40A, FNDC11, PIGY, KCNJ5-AS1, EDIL3, SEC14L1, NR2C2, GGT1, KIF11, CNBD2, TUBG1, PPM1D, HAVCR2, EEF1AKMT3,
ANXA4, GLA, HENMT1, UBE2L3, GNA12, PLEKHA6, USP4, AHNAK2, ZNF513, PPIG, CXCL2, BBX, CREG1, H2AC6, ACHE, CABLES1, RAB33A, OPCML, RABL2A, SLC4A7, PSMA7, DNAAF11, PRR5L, RILP, TMEM109,
NBR1, AC026703.1, TRAPPC10, ETAA1, CLIC1, GALNT12, FBXO10, GSTO1, SDF2L1, NUDT5, PARP10, WNT6, C9orf40, ENTR1, ITPR1, NET1, KDELR3, HNRNPAB, DBP, MAU2, AIMP2, TFB2M, HMGCR, CROCC, FZD3,
AVPR2, HNF4G, MRPS30, IRF2BP1, SLC4A3, FTSJ1, P2RX5, GFPT2, FBP1, ATP1B1, IER5, TSPAN31, SNTB1, DHFR, TRIM34, CLDN3, FLOT2, PHAF1, ECD, URB1-DT, DAPK1, SMG8, SYPL1, THNSL2, TMEM97,
INTS9, SEC61A1, CHD9, CFHR2, KATNIP, FXR2, FNBP4, NUDT12, SLC35E2B, TMOD2, PRELID2, BRME1, CXCL16, UCHL5, CYSLTR1, CTSF, NVL, MAGEL2, LCK, GALK2, ARL6IP4, ZMYM1, KHSRP, AGPAT4, PTPRM,
MARCKSL1, AREG, GNL2, GARS1, GNAI3, ZBTB21, QTGAL, INCENP, CBX3, UTP3, DCK, GTPBP10, MRPL39, F8A1, PPIL4, SNX3, SUMO2, CNOT6, PSMA1, GULP1, PNPO, CCNE2, PRPF38B, DNAJC30, RPS3,
FGF19, LYL1, HLA-E, MAPK8IP3, NOD1, FYB1, CNOT8, IGSF9, FMR1, RPS11, BCKDK, CCT4, BIN3, GPX7, GGCX, FABP3, PHKA1, NKIRAS1, TK1, HIGD1A, LHPP, RASL12, CLU, ALG2, TUFM,
NDUFB7, CDC7, COQ3, ADAMTSL2, INPP5F, MB21D2, LAMP2, RNF114, ASB1, LEMD3, PCLAF, DIMT1, PGM1, EIF4H, MKI67, NSRP1, CRYBA1, SPARC, LPAR6, RRP12, DNAJC11, PPP1R35, ZNF862, CNR1, KCNH2,
KRT15, LAPTM4A, B3GNT5, NT5C2, GBP5, PYY2, PCED1B, OPN3, ZRANB2, FAM219A, CAPNS1, MRPS33, SRSF9, DDX49, MRPL34, FBXW7, CETN2, NELFA, ALAD, RAB21, AKR1B1, RASSF5, NUDT22, CKAP2, ESR1,
NCBP3, HR, GSTM3, CHMP7, HTATSF1, GCSH, NAAA, PIGT, CLASP2, NAV3, UBA2, HACL1, TUBG2, RNF123, FOXA1, ZNF580, GALC, DNAJC7, DNMBP, ARSB, HTR1E, ASNSD1, NDUFS1, SEPHS2, BNIP2,
TUB, STK32C, LSM12, DDR2, ATP13A3, NDRG2, ANO10, TPT1, SNRPA, SOCS5, ARHGAP39, RPS20, SLC26A6, PTPN22, PTGES2, FOXP1, DNAJB9, RAP1GAP2, TRAPPC11, AGAP4, RNF207, SMDT1, EHD1, FAM120AOS, ARL6IP5,
WDR43, MRFAP1L1, NOSIP, EWSR1, MKNK1, ENTPD6, STXBP3, STS, RAMAC, MANF, SNX4, PREP, MAP7D1, KLHL25, TUBB3, ZC3H12C, FLNA, ZFP42, PNPT1, LAMP5, CCDC106, PLAU, MAP3K2, ORC3, OIT3,
MYO1D, DNAJB1, MCCC2, PSME1, SOX18, FLYWCH2, ACTL6A, VPS26B, FBXL3, ATP6V0E1, OXA1L, CLK1, METTL8, LGALS3BP, TUBB6, H1-2, FBXW12, CCM2, PDE6D, XK, NLRP12, AMPD1, MTMR6, ANK3, BCL2,
NDUFA6, MCM5, PRIM1, SPTLC3, WASF3, ARHGEF10, TMEM14B, TAF5, VPS4B, RAP1B, MTFMT, BTBD1, HS3ST3A1, STIM2, ACTB, BTG1, RHPN1, DEPTOR, PKMYT1, TXNIP, SETD5, DLG3, SCFD1, NELFE, GOLGA8A,
HMGCS1, H4C3, KDM4A, ERI1, STAMBP, TMEM60, ALG1, DDX27, MRPS34, TRAPPC6B, MAMDC2, NPL, TOR1A, SNCB, MYBBP1A, AL928654.7, HERC5, FTL, SCYL1, TRIP11, ZNF649, ZNF134, SIRT5, TP53BP2, PANK3,
SCO1, ABHD8, GLRX5, IRAK1, EFTUD2, ZNF155, LEPROTL1, ABCA7, ACTN1, MRPS31, F12, EIF2AK2, TARDBP, CCDC28A, ANKRD27, FERMT1, THBS4, TMEM126A, TMEM219, PRKG1, PFDN4, VDAC3, GATAD1, FCRLA, GPAT3,
FDCSP, ITGA7, SPOCK1, BTBD7, HP, MED4, CRAT, ATP5MJ, NUDCD2, PLPP5, SSX3, COPZ1, CCNYL1, MPST, USP48, LYN, PIKFYVE, ZPBP, TAF9, FOXO1, MSL3, SH3BP5, GALK1, PIGA, DHRSX,
EMC4, CALR, XRCC6, CPNE7, RPS17, DST, SETBP1, NDUFC1, KLHDC7B, LRRC2, CALM1, CHST12, SYT7, VILL, TMEM169, LRP10, CXXC5, KLHL12, CA2, WWC1, NDST3, DHX16, MARS1, RBP4, SLC16A9,
DRAM1, GCNT2, TMT1A, E2F2, UPRT, SNHG32, CA6, POLR3F, ATP5PB, ACOT13, CHMP1A, GSKIP, B3GNT2, RMI2, ARTN, USP8, RPS27, NUB1, ZNF133, ERO1B, C9orf72, PRKCA, MYO6, FABP5, KLC2,
EZR, B4GALT7, SHLD2, RPS25, CAD, SPC25, CLEC11A, ARHGAP21, PROM1, RNF103, SLC52A2, HNRNPA2B1, EFEMP2, ZSWIM3, NOB1, PTCHD1, GMIP, TXNDC12, XTBD1, PDCD2L, DNAAF9, MRPS18A, CALHM2, NIPSNAP3A, LIN7B,
TATDN1, SELENOP, APP, SUCLG2, DBF4B, BASP1, PITX2, RPUSD2, RBM25, BEX4, NDUFS5, FEM1B, HACD1, LMTK3, E2F3, RABGAP1, MPZL2, AXIN1, NSUN7, PLSCR1, NHERF1, SAC3D1, IREB2, FZD7, GBP2,
RPL31, THOC3, GBP1, SNRNP200, ATP5PF, NIBAN1, SF3A1, PNMA3, TMBIM6, LRRC36, HK1, GNPNAT1, F8, CCDC40, CENPQ, NARS2, CCND3, CNOT9, DSTN, CSNK1E, SPATA13, GIMAP2, DDX60, ENGASE, TSPAN10,
GRAMD1B, SPART, ERBB2, DYNLL1, LARP7, TBC1D1, ZNHIT2, SNRPB2, RHOT2, PTCH1, TMEM79, PLCB4, SLC37A3, PPP2CA, IGFBP1, RNASEH1, KAT5, HEXIM1, CDV3, EFCAB12, NAGPA, TAF6, PLEKHF1, PI4KB, HCP5,
COPRS, SLC35E1, NUP62, UBE2E2, ALOX12B, EHHADH, MTR, SMYD2, KIF2C, ADAM12, SLURP1, EIF2B1, NRG4, GNL3, SRI, ATIC, MTSS2, LMO7, CAMTA2, DSTYK, PGK1, THOC7, RCBTB2, CEP89, NCAPG,
SHFL, EXOSC6, COL18A1, HBEGF, NFE2, ALDOA, PPP1CC, PADI4, KIRREL3, ZNF91, SS18L1, SGK2, ASB7, COBLL1, HPF1, AMY1A, GPATCH3, SNAP29, KCTD10, LRRC56, IL17D, RIN1, TAF1B, CYB5B, RBM12,
SLC26A1, UBASH3B, ACBD6, RANBP2, RIGI, PVRIG, LYST, YBX1, EDF1, RPL8, PSMD10, NXT2, TMEM70, ABCB7, ENDOU, CLDN5, ZNF622, NOS2, KDELR2, AURKB, ZNF385B, CCDC126, VDAC1, EIF2B4, RLIG1,
KIAA0586, ENY2, AKAP19, TENT4A, MRPL15, CHCHD7, CLPB, EN1, E2F7, SNRPN, STMN3, GMPS, ASGR1, TANC1, LMO4, ATP2A2, ECEL1, SMIM20, GRN, NKTR, JMJD7-PLA2G4B, NDUFV3, GSTK1, HEXD, VPS33A,
CUEDC2, COQ10B, USP11, NASP, CD86, TNFAIP8, CCS, PREPL, DRD1, HDAC3, MRPL58, C12orf57, CMAS, CLDN15, CENPM, TSEN15, ADRB3, ALOX5AP, PRSS3, NIT1, PECR, ARGLU1, MCRS1, MTCL2, ALDH9A1,
TRIM35, APEX1, IFIT1, SLC10A3, OPLAH, CREBBP, HNF4A, PKIG, UTP18, MTIF2, TRIM66, LUZP1, ZSWIM5, PSMB6, YWHAZ, BCKDHA, SCOC, CRYL1, ARFGEF1, ADCY6, CHEK2, HSPA1A, CPAP, SLC7A8, NUDT7,
STK24, TOR1AIP1, ATXN3, L3HYPDH, DEDD2, VOPP1, DCTPP1, KIFAP3, DOLK, MMP1, MALT1, CD52, RAD51C, TSPOAP1, MKKS, CDC42SE2, NIP7, ADNP, MTREX, LSM4, ZNF230, SRPK1, VPS51, DHX9, VEGFB,
HSF1, INTS6, LDOC1, ZNF786, GMPR, SLC22A4, AL359075.1, MON1B, TNFRSF25, ZFP91, TXNRD2, C2orf69, BRD3, RNPS1, ZNG1A, NUTF2, CNKSR2, SLC40A1, HMGB2, STX16, EXOC6, HNRNPH3, CMPK2, HYAL3, RTF1,
COPS3, RASSF9, PDHB, COX5A, ZNF14, ATP6AP2, MYCBP2, IFI27L2, GCDH, TMEM63B, GCC2, PCDH17, TSPYL1, POLR2I, ZNF281, RAD50, RAB3IP, MYSM1, NDUFB9, UBR4, C1QL1, SNCG, TWSG1, LRP1, STAU2,
PRLHR, CENPO, PGAP6, TRAF6, SULF2, ARL13B, SH3RF1, RUSF1, VPS8, IQCB1, TPO, ZFAT, SAE1, HDDC2, ATP6V1A, CMA1, CPSF3, FGF9, SLC2A6, RAP2C, SYNE1, DCLRE1A, TRIM8, WWP1, SLC12A2,
C4orf46, APOC1, CYBRD1, SRM, EIF3G, NPDC1, DCAF13, MRGPRX2, SLC45A3, ABCB10, KPNA4, TMEM145, TELO2, IRF2BPL, ETFRF1, ASPM, ZNF268, CYC1, PGC, AFG1L, CEACAM5, DNAJA1, AOAH, KLF13, DPP3,
SEC31B, DDX17, SNRPD1, RBM33, AMD1, EIF1B, APBA2, NDE1, DNAAF5, PAN2, MPC2, SERINC1, FADS3, NOP14, EIF1AX, VEZF1, MPP2, RAMP1, PGS1, RAB20, MOGAT1, RPL38, CCNB2, DUSP12, IRS2,
FLAD1, GPR18, NME2, WDR7, ATP5MK, MAP3K12, TBXA2R, CTTNBP2, RWDD4, LAPTM4B, MRPS12, SOD1, IGF1R, CDK6, SORL1, STAT2, STARD4, CD200, PCYOX1L, NADSYN1, ACOX3, STX8, PDCD4, SF3B5, RIMKLB,
NECTIN3, MMP3, CNTRL, LPAR5, TDP2, GFM2, ATXN10, ISG15, SFPQ, NREP, PSMD7, CAMTA1, AVEN, PEX7, NAA25, STRIP1, SULT1A3, SFSWAP, ZNF658, TIMM8B, GLUL, RIOK2, TNFRSF17, FKBP9P1, NKAP,
ZCCHC2, FLII, P3H3, APRT, ZNF771, MRPS15, FAM174C, DYNC1I2, RELCH, ROCK2, NUFIP2, RGS5, ACAT2, GPBP1L1, SHISA5, ODC1, KRT14, FGF13, RSRC2, SZRD1, DYNC1LI1, TRIM22, SMIM14, MCM6, POP7,
NUDT2, ZNF469, TGIF2, ETV5, GUF1, POLDIP3, PABPN1, USP30, CHRNE, C1QBP, TSPO, ZBED5, CDC25B, BEX2, HLA-F, IRF9, SMIM7, BABAM2, PNMA1, JPT1, MPC1, LMAN1, H2AZ1, SLC71A3P, SEC63,
DDX20, EID1, CNPY2, SEC11A, CILP, HMGB1, SLC7A5, PPP2R3C, GPX1, ZNF337, CR392039.1, MLLT6, SRRT, NUBP2, IARS2, ACOT7, MAPK8IP2, BOLA1, COX11, ZNF37A, F10, COL4A5, UMPS, BOD1, GPT,
FOXH1, IGBP1, ZNF446, RPL30, CNOT1, ZMYM2, MRPS10, TRIM14, TC2N, FRAT1, MRPS18B, NAA38, TMEM62, HCST, INSM1, MRPL30, HPS6, INPP5E, COX14, RNF4, CEPT1, SMC2, SEMA3C, CD70, RAB34,
GLO1, GFUS, GUSB, TASP1, EBPL, CCDC127, RASAL1, MGST2, SCP2, NADK2, METTL14, WTAP, RBM17, PPP5C, TP73, FAM78A, TIPARP, SAMM50, SH3BP4, SYDE1, CPNE5, JMY, RBM3, BCOR, TST,
ZC2HC1A, LIMA1, PCYT2, NCKAP1, TPD52L2, TTC14, ZNF22, FBXO8, BCL6, ACTG2, GPSM2, RAB27B, FAM131B, ATP5F1E, KRT82, TMEM121, ASXL3, SNRNP27, FKBP14, ASXL2, UCKL1, AGGF1, CSNK1A1, NRM, PAIP2,
SERTAD1, GSTA2, USP1, AKAP7, METTL3, GEMIN5, PAIP1, RAB4B, SOX9, AMOT, DNER, RASEF, IFTAP, XRN2, AHSA2P, AMDHD1, CRLF3, SMUG1, UBE2E1, TRIM40, SYF2, MPZL1, HSPH1, SCARF1, DYRK3,
KPNA1, SGIP1, GALNT1, HRH4, SLC7A3, HBB, DHX30, CUL2, WDR41, IL10RB, FDPS, AP1S1, PTPN3, PRR13, IDH3B, LCOR, CIRSR, WHRN, ZNF292, POLR1G, MARCHF5, CHST3, DNAJC10, DTNB, LTV1,
RNF130, TRIM7, CELA1, MMP7, ELFN2, ACTR10, SPDYE1, SVIL, DALRD3, SNRNP40, ATXN2, DLGAP3, NT5DC2, NAA10, ZNF608, SMARCAL1, TMEM127, PRPF38A, TMEM134, ENKD1, MRPL17, RFC4, ADCY3, GYPA, AP3M1,
PTER, REXO2, GIT1, ANKRA2, BRD7, YJU2B, TSG101, PRDX6, CLINT1, SH3BGRL, MTO1, KRT13, ASCC1, TAX1BP1, ZNF844, IFNAR2, RPS3A, SMAD6, FTO, PARG, ETFA, AGPAT1, SMC3, GIMAP6, CYP1B1,
GUCD1, CD320, RPE, FAM171A1, PTPRF, TMEM101, INTS3, MIF, MACROH2A2, SAT1, GDPD3, ZNF366, SMPD4, SYTL4, MOCOS, GPRASP1, YPEL1, UTP6, NFIB, EIF3E, ATL1, PTMA, ABCE1, SMC4, NAA50,
ASL, PRRC2B, FCHO1, IGF2BP1, CCT7, ZNF606, ESAM, HPDL, MRPL11, TRIM2, AURKAIP1, ACBD5, LPCAT2, SIK2, CTBP1, SETD2, CREBL2, UTP11, FBXW2, SNRPG, RTN4, NGLY1, CAPN2, ADGRB1, HCK,
DDT, EBAG9, CREB3L4, MRE11, ZNF205, GTPBP6, ELP2, RITA1, TFF2, NENF, DOC2A, COPA, PDCD5, CRISPLD1, SLIRP, POLE2, LRP5L, ASRGL1, FZD2, SRP9, MST1, ARHGEF18, ABHD15, E4F1, OSBPL5,
PPT1, RAD21, KCNJ2, PSMC4, UROS, BRD8, AMN, TNXB, KIFC3, GDAP1, EEF1AKMT2, TPST1, UQCRB, SPINT2, TSLIG3A, SENP7, TBCA, NAGLU, RBFOX2, OTUD6B, CORO1A, CASP6, PARK7, LIFR, PCGF6,
FAM30A, SSTR4, TADA2B, G2E3, CASTOR3P, PPDPF, SET, RASGEF1B, PCCB, BEST3, CACNG8, UQCRC1, TXNDC15, PPP2R1B, TOP1, CCNO, MTAP, NQO2, KLF10, DCAF11, MCM3, CTTNBP2NL, PRR14, LTBP4, TCF3,
FTSJ3, SEMA4C, PPM1H, BEND3, PDIA6, SMTN, NUDT16, RRBP1, FANCB, DIRC1, ROGDI, RNF181, RAB40B, POLR3K, CCDC59, AOC2, APOE, LRSAM1, LRRN1, STXBP1, UGGT1, TMEM141, RCC2, UQCRC2, UAP1,
SSB, IVNS1ABP, SERP1, MFAP1, CLCC1, FTH1, NUDT21, KRTAP4-4, USP53, RBM5, PXDN, CEBPD, EIF4EBP1, PTK2, ACSL5, GTF2F2, DCUN1D1, KMT2A, FAM114A2, FUCA1, HACE1, RAB11B, RPP38, ZNF30, TFRC,
MCMBP, ACOT8, RARS1, MRPS16, MZT2B, ZNF277, GALNT14, HSD17B1, CFL2, ACCS, ACP3, OPA3, SH3D19, ABCB6, METAP2, PCDHB2, GLIPR1, SLC45A1, WIPI2, NHP2, NDUFB6, MED9, PRMT3, H2AC11, BEND6,
ALDH2, CLEC10A, PPP1R3C, RHEBL1, PPIP5K2, RIC8A, LSM6, TADA1, ZNF273, GPRC5B, RASA4, MPO, NUDCD1, VNN1
